Gene list: Apraxia, Verbal
Species: Homo sapiens
Database: Enrichr library DisGeNET
Set type: genes associated with a disease
Resource: https://www.disgenet.org

Genes (9):
BCL11A CNTNAP2 FOXP2 GALT GRIN2A NPC1 PACS1 RAI1 SRPX2
